GO term: negative regulation of clathrin-dependent endocytosis
Species: Drosophila melanogaster
Database: Gene Ontology annotations
Description: Any process that stops, prevents or reduces the frequency, rate or extent of clathrin-mediated endocytosis.
Identifier: GO:1900186
Synonyms: down regulation of clathrin coated pit-dependent endocytosis; down regulation of clathrin-dependent endocytosis; down regulation of clathrin-mediated endocytosis; down-regulation of clathrin coated pit-dependent endocytosis; down-regulation of clathrin-dependent endocytosis; down-regulation of clathrin-mediated endocytosis
Parent terms: is a negative regulation of receptor-mediated endocytosis; is a regulation of clathrin-dependent endocytosis
Regulates: negatively regulates clathrin-dependent endocytosis
Aspect: biological process
Evidence codes: IMP mutant phenotype

Genes annotated directly (1):
- PIP4K (Phosphatidylinositol 5-phosphate 4-kinase): involved in, IMP PMID:28507272
